Organism: Homo sapiens
Source: Enrichr library Rummagene signatures
Set type: gene sets mined from supplementary tables of open-access papers
Resource: https://rummagene.com/

Labelled up (620):
FOXN4, HOXC13, PEX11B, ANKS1B, MSANTD4, CT45A3, PRB2, ZNF467, PALMD, PRH2, IKZF2, CNTLN, TNFRSF14, FOXP4, NOXA1, NUP188, ALCAM, GRB10, ANKRD11, MALL, MAGIX, TWSG1, FOCAD, ANKAR, PLPPR1,
MAGEA6, TGM3, KRT14, MAGEA2B, HMOX1, PRB3, STAP2, H2BC5, KDM5D, NFATC1, ANO9, SYNM, CDH7, GTPBP6, IRX3, TMEM45A, DENND1B, SLC16A9, TMEM8B, VASP, GALNT1, GPR137, DOK7, TBL1XR1, FTH1P19,
MGRN1, U2AF2, C1QTNF3, SVIP, OAS3, VWF, ZNF316, FZD2, EML5, CLEC18C, KRTAP3-3, PHTF1, PCDHB15, SP110, HIF3A, CT45A1, ZBBX, LFNG, IFI27L2, CAMK2N1, LTF, TMEM181, ACADM, IL27RA, GPR150,
CLPB, FUCA2, CBLC, REC8, HNRNPA1L3, SRGAP3, TRIM47, EIF3A, IFI27, CT45A10, ACSS2, TRIM28, FFAR2, MT2A, MMP10, DNAJC5, CATSPERZ, GMPR, AIF1, FOXO6, SLC19A1, MAGEA4, TMC8, DGKH, SYNGR1,
EIF5A2, CCDC169-SOHLH2, MAGEA1, SSUH2, HELZ2, SLC38A7, PKIB, KCTD1, ITPRID2, TSPAN15, HYAL2, UNC13B, MX2, NEURL2, PRH1, VPS9D1, SIDT1, CTTNBP2, SMAD7, FHIP2A, CLU, RNF148, PCED1B, COPB2, TMPRSS13,
NAALADL2, EPS8, MT1X, SDC4, PGAP6, HDGF, APOL3, ROGDI, PPP1R14A, BEND7, ASZ1, DPYSL2, DHRSX, CPS1, MME, MARVELD2, CHRM3, SV2C, PALM3, PLXDC2, RBPMS, ARFGEF3, STON1, FRG1, RIT2,
ACOXL, H2AC7, WDR4, NLN, TUBB2A, CT45A9, PDE4D, SULT2B1, SELENOV, DHX37, CBLN2, ZNF729, SDC1, GASK1B, EPB41L4A, IFI27L1, FANCA, IFI44, PLCD1, TSPAN12, APOL1, KIF16B, TRIM2, TRMT2B, RALBP1,
PTGR3, KRT17, CA12, ING3, CGN, TLR3, WEE1, RNF19A, B4GALT7, RAD23B, WLS, LRP10, PHLDA2, GAN, DDX54, ZNF836, BDKRB1, NFYC, FAM20C, SSBP2, TNNT1, MET, ABCD3, CTAG1A, SLC1A7,
FBRS, CD79A, ASPHD1, GATD3, APOL6, RELB, SACK1G, DYM, HOXC12, KHDRBS3, MED18, SLITRK6, SOHLH2, CHRM2, ITPKA, UTS2R, CERS4, SPAG9, NOVA1, EPC1, H1-5, ARHGAP18, GLG1, PRSS27, UBD,
TTPA, PCDHGB4, ASCC1, AGR2, USP11, RHBG, CASP4, FBXL16, IFIT1B, PLPP3, MGAT4A, NIPAL1, OAS2, SHC1, ATL3, SHKBP1, SEMG2, GALNT10, TLL1, MC1R, CCDC71, PRSS23, IRF1, UGT2B11, APP,
SPRY1, CHST15, GRAMD1C, PRB4, SORBS1, ZNF880, SCIN, UGT2B4, METTL22, TYK2, PLPP2, TMEM167B, AP3S2, LRRC32, CRAT, COLEC12, GCG, PPP2R3B, FAM47E, DYNLT3, NHERF1, CLCN5, ADGRB2, VMO1, SLC61A1,
CISD3, RNMT, TUBB3, ABCG1, STX19, NUP93, DMTN, CHD9, OPA3, TRAPPC1, APH1B, GTF2H2C, METRNL, UGDH, RGS17, MAB21L4, HNRNPA1, SLC12A2, CACNB2, PLSCR1, EIF5A, BAX, BIRC3, AMIGO2, CCNO,
PTPRK, GAREM1, RBL2, MMP7, RCAN3, STON1-GTF2A1L, ALG12, ANP32A, RNF216, MICA, CD2BP2, MAGEA12, TMSB4X, DPEP3, TMEM184C, HACD1, DPYSL3, LARGE1, ZNF821, P2RY2, TBC1D31, CHMP4BP1, RFWD3, RTN4R, GMIP,
TGIF1, KLHL36, POLR1D, NFKB1, TINAGL1, UGT2B17, ENTPD4, PRPH, PLA2G15, CDK14, ANP32D, MREG, GLIS2, CPQ, YAP1, ZNF174, ADGRG6, CARD14, FZD9, TPGS2, PPP1R2, SPTLC3, ACSL5, TRIM34, VAC14,
SLC1A3, SIPA1, MAGEA11, PPA2, MX1, STARD4, SHB, FTHL17, KRABD5, ZNF688, TESK2, COL16A1, SACK1F, H2AC8, ANKRD9, RBP7, PHKB, PCDHB13, FUOM, ATP2B1, CABLES1, DDX19A, KCNU1, HES5, H2BC13,
TCOF1, FHL1, MMUT, CDYL2, HCST, RASSF5, MYO1F, EIF5AL1, EFNA3, TNFSF15, EPHX4, RPS6KA6, MACROH2A2, ZNF841, ZDHHC14, CASP5, TSHZ1, SLC2A6, PLEKHF2, KRT81, STUM, IFIT2, TMEM38B, APOM, CDK4,
OCLN, PLG, CDC42BPG, ANP32CP, BCL3, ANXA9, MAGEA2, B4GALNT1, BICD1, HSD11B2, BHLHE23, ARMC10, MLLT3, EPHA7, PLA2G2A, TMEM144, KCNJ3, NAIP, PSMB9, SLC39A11, HSD17B6, SECTM1, IFIT1, CT45A8, MSI2,
CALHM2, MAT2A, TRAPPC9, SLC20A2, PRKAA2, RSBN1L, BCAS3, CLEC18B, ZBTB7B, CTAG1B, GSAP, SQOR, ASPH, APOL4, USP43, FZD3, FAM174A, SLC51A, MAGEA3, IFIH1, RNPEP, PROM2, KLHL1, KIAA1217, MAGEA10,
CT45A2, UGT2B7, ADRA2C, OOEP, TSPAN8, IRX5, CYGB, TNFAIP2, NHLRC4, MICB, TGFBR3L, RTN4, SMN2, HDGFL2, AFP, CD177, SLC9A7, LPAR2, ASAP2, KCNQ1, H2AC4, ZNF532, PITX1, CSMD1, PDK3,
PTPRR, ACKR3, CD83, SEPSECS, LRRC36, RHBDF1, FBXO2, SLC12A7, LMF1, CA14, PAK1, CCDC83, CAMK2D, CT45A7, SEMG1, DECR2, MAP3K4, ITM2B, CACNA1C, PCDHB16, GAS6, KMO, GALNT14, NR2F1, RGS19,
WTAP, BLNK, ESPN, LY6E, EFS, UBA7, PDK2, TUSC1, HNRNPA1L2, TERF2, NFIL3, RMI2, ST7, MAGEA9B, ZPLD1, SLC9A5, TTC39B, CARM1, COBL, H2AJ, IL4R, LUM, SMN1, FCGR2A, LTK,
HOXB6, TMEM245, CLEC7A, SLC22A10, CCDC85A, CAPZA2, ATP1B1, ZNF703, UGT2B28, HOXC9, MAGEA8, LDAF1, FAM47E-STBD1, ABCD1, CADPS2, PCDHB8, APCDD1, LGALS8, DNM1, GULP1, ZNRF3, USP42, ATF7IP2, GARNL3, DOK6,
CT45A5, GTF2H2C_2, KCTD21, RDH10, HLA-DMB, LNP1, SLC30A3, PCDHGA8, CPT1C, SLC22A23, CCDC116, ALDH3B2, NUDT4, MGP, DPYSL5, NCAM2, FBXO32, MOCOS, BRME1, SYNGR4, CHMP4B, P3H3, PPP1R2B, SLC22A25, LUZP2,
PRSS22, CLEC18A, UGT2B15, VWA2, TXNRD2, SLC22A9, SEMA4F, UPK3A, SLC16A2, TEKT4, DUSP23, IMMT, THBS4, GTF2H2, OSR2, IL15, PRB1, RAP1GAP2, LAMB1, P2RX5, MAGEA9, RNF208, UGT2B10, CT45A6, WNK3,
ZFP36L1, DAPK2, PPP1R2P1, BMERB1, APOL2, BORCS6, PPP2R2D, SYT4, VAX1, DIO3, H2BC18, MMP15, MAP6D1, LONP2, RIN2, CDC42EP1, ZNF267, N4BP2L2, TRPS1, ALB

Gene list: PMC8260656-41467 2021 24380 MOESM3 ESM.xlsx-UP Down-Genes Downregulated By K362AERG Versus EV Empty Vector
Study: PMC8260656
